Organism: Rattus norvegicus
Source: Rat Genome Database disease ontology annotations
Evidence codes: ISO sequence orthology

Genes annotated directly (1):
- Cnksr2 (connector enhancer of kinase suppressor of Ras 2): ISO from OMIM; ISO from ClinVar PMID:25741868

Disease: syndromic X-linked mental retardation Hough type
A syndromic X-linked intellectual disability that is characterized by delayed development, intellectual disability, speech and language delay, and early-onset seizures and that has material basis in hemizygous or heterozygous mutation in the CNKSR2 gene on chromosome Xp22.
Identifier: DOID:0080242
Synonyms: CNKSR2-RELATED CONDITION; Houge-type X-linked syndromic mental retardation; intellectual developmental disorder, X-linked, syndromic, Houge type; INTELLECTUAL DISABILITY, X-LINKED, SYNDROMIC, HOUGE TYPE; MRXSHG
Parent terms: is a syndromic X-linked intellectual disability
